Gene list: Vitamin D Metabolism(Homo sapiens)
Species: Homo sapiens
Database: Harmonizome dataset WikiPathways Pathways 2014
Link: http://www.wikipathways.org/instance/WP1531_r82221
Set type: pathway

Genes (10):
CYP2R1, CYP27A1, CYP27B1, GC, RXRB, RXRA, DHCR7, CYP24A1, PTH, VDR
